# Positive Regulation of Interleukin-1 Production (GO:0032732)

Organism: Homo sapiens
Source: Enrichr library GO Biological Process 2026
Set type: genes annotated to a Gene Ontology biological process
Resource: http://www.geneontology.org/

Genes (63):
AGER AIM2 APP AZU1 CALCA CARD8 CASP1 CASP8 CCL19 CCL3 CD36 CLEC7A EGR1 F2RL1 FZD5 GBP5 GSDMD HMGB1 HSPB1 IFI16 IFNG IL16 IL17A IL6 INAVA
ISL1 JAK2 LGALS9 LILRA2 LILRA5 LPL MALT1 MEFV MYD88 NAIP NLRC4 NLRP1 NLRP10 NLRP12 NLRP2 NLRP3 NOD2 ORM1 ORM2 P2RX7 PANX1 PYCARD PYDC1 RELA RIPK2
S100A13 SAA1 STAT3 STMP1 TLR4 TLR6 TLR8 TMED10 TNF TRIM16 TYROBP USP50 WNT5A
